Organism: Homo sapiens
Source: Enrichr library Rummagene signatures
Set type: gene sets mined from supplementary tables of open-access papers
Resource: https://rummagene.com/

Labelled down (400):
ABCC4, ACBD4, ACSL1, ACSS1, ADAMTS9, ADRB2, AGAP3, AGBL5, AGPAT3, AIFM3, ALKAL2, ANKLE2, ANKRD29, ANKRD33B, APBB2, ARHGEF40, ARPC1B, ARRB1, ASGR1, ATP11C, ATXN1, AVPR2, B3GNT7, BBC3, BCL11A,
BCL11B, BCL7A, BCOR, BHLHE41, BIN3, BIRC2, BMI1, BNIP3, BRD2, C1S, C2CD2, C2CD4D, C3, CA11, CACHD1, CAMK1D, CAST, CATSPERQ, CCDC107, CCDC122, CCDC92, CCN1, CCN2, CCND1, CCR10,
CD83, CDC27, CDC37, CDK17, CDK8, CDKL5, CDKN1A, CEMIP, CEP135, CFAP91, CHST15, CIRBP, CITED2, CKAP4, CKM, CLIC6, CLN5, CLTC, CNTNAP1, COMMD3, COMMD3-BMI1, COPS7B, CORO1C, CPXM1, CRB3,
CREB1, CSH1, CSH2, CSHL1, CTC1, CXCL1, CXCL14, CXCL16, CXCL2, CXCL3, CXXC5, CYB561, DCLK1, DDAH1, DDX31, DENND2A, DENND4A, DGAT2, DHRS7B, DIPK1A, DOC2A, DOC2B, DTNA, DUSP4, DUSP8,
EBI3, EDEM3, EEF1A1, EEF1A1P5, EFEMP2, EGR1, EIF1, EIF4A2, ELFN2, ELL2, ENO3, EPB41L1, EPB41L4B, ERN1, ESRRA, EVC, EVC2, FAM124A, FBXL6, FBXO32, FCHO1, FCHSD2, FLNA, FMNL3, FOS,
FOXA1, FOXO6, FOXP1, FOXP4, FUT4, GADD45B, GALNT18, GATAD2B, GH1, GH2, GNB1, GNG8, GPR162, GPRIN1, GPX1, GRINA, GSTP1, GTF3C4, H1-4, H2AC20, H2AC21, H2BC5, H3-3A, H3-5, HACD2,
HES1, HHAT, HMGB2, HMGXB4, HS6ST1, HSPA4L, ICAM1, IER5L, IFITM10, IGDCC4, IKZF3, IMMP2L, IRF1, JADE2, JUN, JUNB, KANSL1L, KCNK9, KCNN1, KCNN3, KCNQ4, KCTD11, KLC1, KLHL21, KLHL22,
KLHL36, KMT2C, LACC1, LACTB, LAMC2, LDB1, LGALS3, LGALSL, LIMD2, LIMK2, LIX1L, LRP2, LRP4, LTB, LYL1, MAFA, MAFF, MAN2C1, MAP3K5, MAP3K8, MAP4K2, MARCKSL1, MARVELD1, MCFD2, MEIS1,
MEIS2, METTL21A, MICOS10, MICOS10-NBL1, MLLT6, MMD, MMP9, MPND, MPRIP, MRPL14, MTURN, MUC1, MYADM, MYBPC2, N4BP3, NAB1, NANOS3, NAP1L1, NBL1, NDNF, NDRG2, NDUFA6, NDUFS7, NEK8, NEURL1,
NEURL3, NFE2L2, NFIC, NFIX, NFKB1, NFKB2, NFKBIA, NFKBIE, NHERF2, NIBAN1, NKPD1, NOTCH2, NR3C2, NRARP, NRXN2, NSFL1C, NT5M, NUAK1, NUAK2, NXT1, OAS3, ODAD1, PAGR1, PAK1, PARP10,
PARP8, PCDH1, PDE4A, PDGFA, PDGFRA, PDLIM2, PDZD2, PDZK1IP1, PER1, PEX7, PFAS, PFKL, PFN1, PHLDA2, PHLDB1, PIEZO1, PIK3IP1, PIM3, PLAU, PLCD3, PLCE1, PLEKHA1, PLEKHG3, PLLP, PNMA8B,
POLR2A, POLR2L, PPARGC1A, PRKCD, PRR29, PRRT2, PRRT4, PTPN3, PTPN6, PTPRU, QKI, RAB42, RAP2C, RAPH1, RFX2, RGS10, RHOV, RNF150, RNF207, RNF220, RNLS, RRAD, RTN4RL2, S100A6, SAMD14,
SDC4, SDR16C5, SEC16A, SEMA3G, SEMA4C, SEPTIN8, SGSH, SHH, SIAH1, SIGIRR, SLC16A6, SLC25A23, SLC25A48, SLC26A1, SLC26A11, SLC31A2, SLC35E1, SLC35G3, SLC35G4, SLC35G5, SLC35G6, SLC37A4, SLC41A2, SLC52A1, SLC52A2,
SLC75A1, SMARCC2, SMURF1, SPAG9, SPATC1, SPATS2, SPNS2, SPSB1, SRCIN1, SSBP4, SSTR2, STAP2, STAT5A, STIM2, SUN2, TCEA2, TCF7L1, TGIF2, THBS1, TIPE1, TJP3, TLCD1, TLR2, TMEM132A, TMEM151B,
TMEM171, TMEM278, TMEM63B, TMEM95, TMEM98, TOP2B, TP53BP2, TRAF1, TRAF3, TRARG1, TRIB3, TSG101, TSPAN15, TSPAN4, TTC28, TTC6, UPK3A, USP3, USP36, UST, VEGFA, VGLL4, VRK1, VSIG10L, VSTM2L,
WDR11, WDR4, WDR74, WNT10B, WWC1, ZBTB1, ZBTB10, ZBTB14, ZBTB21, ZBTB25, ZBTB4, ZBTB7B, ZC3H12A, ZFP36, ZFPM1, ZHX2, ZMIZ1, ZMIZ2, ZMYND15, ZNF3, ZNF362, ZNF641, ZNF664, ZNRF1, ZPBP2

Gene list: PMC10319845-mmc4.xlsx-231 EZH2 Pos NFKB Pos siE down-EZH2 NFKB
Study: PMC10319845
